Organism: Caenorhabditis elegans
Source: Gene Ontology annotations
Aspect: biological process
Evidence codes: IBA biological aspect of ancestor

Genes annotated directly (3):
- ebp-2 (Calponin homology domain-containing protein): involved in, IBA
- ebp-1: involved in, IBA
- ebp-3 (EB1 C-terminal domain-containing protein): involved in, IBA

GO term: protein localization to microtubule
A process in which a protein is transported to, or maintained at, a microtubule.
Identifier: GO:0035372
Synonyms: protein localisation to microtubule
Parent terms: is a protein localization to microtubule cytoskeleton
